postsynaptic density membrane
Xenopus laevis, Gene Ontology annotations

The membrane component of the postsynaptic density. This is the region of the postsynaptic membrane in which the population of neurotransmitter receptors involved in synaptic transmission are concentrated.

Identifier: GO:0098839
Parent terms: is a postsynaptic specialization membrane; part of postsynaptic density
Aspect: cellular component
Evidence codes: IEA electronic annotation; ISS sequence or structural similarity

Genes annotated directly (1):
- grin1.L (glutamate ionotropic receptor NMDA type subunit 1 L homeolog): located in, ISS; IEA

Genes annotated directly: located in, IEA (21):
abhd17b.S elfn1.L abhd17c.L dagla.L abhd17b.L abhd17a.L syndig1.S plppr4.S elfn2.L abhd17c.S elfn2.S grid2.S lin7c.2.L dagla.S lin7c.L syndig1.L plppr4.L abhd17a.S elfn1.S cacna1c.S grin1.S
